GO term: isotype switching
Species: Xenopus tropicalis
Database: Gene Ontology annotations
Description: The switching of activated B cells from IgM biosynthesis to biosynthesis of other isotypes of immunoglobulin, accomplished through a recombination process involving an intrachromosomal deletion involving switch regions that reside 5' of each constant region gene segment in the immunoglobulin heavy chain locus.
Identifier: GO:0045190
Synonyms: class switch recombination; class switching; isotype switch recombination
Parent terms: is a somatic recombination of immunoglobulin genes involved in immune response; is a B cell activation involved in immune response
Aspect: biological process
Evidence codes: IBA biological aspect of ancestor; ISS sequence or structural similarity

Genes annotated directly (3):
- batf (basic leucine zipper transcription factor, ATF-like): acts upstream of or within, ISS
- rnf168 (ring finger protein 168, E3 ubiquitin protein ligase): acts upstream of or within, ISS
- sanbr (SANT and BTB domain regulator of CSR): involved in, IBA
